Organism: Homo sapiens
Source: Enrichr library Rare Diseases AutoRIF ARCHS4 Predictions
Set type: genes associated with a disease
Resource: https://amp.pharm.mssm.edu/geneshot/

Genes (200):
PPP1CC, HNRNPAB, ARSH, HSP90AB1, CHML, EPCAM, SPTY2D1, MATR3, TOPBP1, PGAM5, PLAC1, PABPC1, CAD, NUTM2G, ALDH1A2, TMEM26, SELENOI, CGN, CES5AP1, ESRP2, XPOT, EIF4G1, ARHGEF16, VN1R51P, MYOC,
FUBP3, PLEKHA7, NOLC1, EPPK1, NIPAL1, ARHGEF35, CAMSAP3, TOMM40, COL4A3, NR4A1, SACK1H, ANKRD27, DDI2, TAF4B, SPATA31D4, RCC1, PM20D2, PRKDC, MAFF, UPK3B, MYO5B, SLC30A6, PCCB, HMGB1P25, GPAA1P1,
WWC1, GATA5, LNX2, LCNL1, LSR, LRRC19, AMD1P2, COL8A2, GCN1, VWA8, SUSD3, NOP14, AC006116.14, ANKRD61, ENPP7P11, AFG3L2, PRSS8, NET1, CTD-2369P2.12, FATE1, ENOSF1, SRSF1, TASOR2, SUZ12, HSD17B2,
MAP3K15, ZBTB21, SACK1B, EZR, ATAD2, RYK, RP11-216M21.1, HNRNPF, TM9SF3, SPG7, MCCC2, EPN3, HLCS, ARL5A, SLC52A3, HEATR1, CLINT1, KLF5, HLTF, ARHGEF5, MAGEB3, GART, ST14, MYO5C, GIPC2,
LDLR, NUP205, STIL, CLEC18B, MYBBP1A, IGHMBP2, KRT74, SERPINA5, HSFX2, VN1R48P, HSPA9, NDNF, CLPTM1L, GATA4, MGARP, INHA, WWP1, KCNK5, SLC4A11, NSUN2, AC005758.1, RNF215, FAM110C, LRPPRC, ZDHHC8BP,
COL4A4, CHMP4C, AKR7A2P1, HSPD1, NOSTRIN, CDH1, SOX13, EIF4B, ESRP1, HNRNPU, PRKCI, XPO5, UBA2, MYO19, WDR43, BCAR3, CNOT1, RRP1, TICRR, LRRC8E, KRT8, REEP6, KANK4, DSG2, EIF3B,
HEMK2, RTL9, TTF2, TGIF1, HASPIN, ABCE1, KLF1, AMHR2, RREB1, LARP1, EIF3A, AC022153.1, PLS1, METTL16, RP5-862P8.2, PRELID3B, TWNK, GID8, RCC2, TMOD3, SERBP1, CDC42BPG, IPO4, RP11-844P9.2, DSC2,
MYB, EPRS1, URB1, JUP, FOXA1, ARHGAP8, INCENP, OPN3, PDCD11, WNT6, TONSL, DHX37, CORO2A, PUS1, NHSL3, CLDN4, DDX21, TTLL12, GRHL2, FGF10, SPINT1, BCAM, FLNB, RP11-529A4.7, STK35

Set: Salcedo syndrome
